Organism: Ciona intestinalis
Source: singleCellBase
Tissue: Notochord

Markers, PMID 31292549 (5):
LOC778836 Otx tbx6a Tbx6c Tbx6d

Cell type: Secondary notochord, Notochord
Papers: Comprehensive single-cell transcriptome lineages of a proto-vertebrate
